# cellular hypotonic response

Organism: Schizosaccharomyces pombe
Source: Gene Ontology annotations
Aspect: biological process
Evidence codes: EXP inferred from experiment

Any process that results in a change in state or activity of a cell (in terms of movement, secretion, enzyme production, gene expression, etc.) as a result of detection of, or exposure to, a hypotonic environment, i.e. an environment with a lower concentration of solutes than the organism or cell.

Genes annotated directly (2):
- tcb1 (tricalbin, C2 domain protein (phospholipid binding) ER-plasma membrane tethering protein Tcb1): involved in, EXP PMID:40629316
- tcb3 (tricalbin): involved in, EXP PMID:40629316

Identifier: GO:0071476
Synonyms: cellular hypo-osmotic response
Parent terms: is a hypotonic response; is a cellular response to osmotic stress
